Organism: Homo sapiens
Source: ChEA3 tissue library, innate immunity
Content: genes co-expressed with the factor in samples of this tissue

Co-expressed genes (300):
SLC43A3, PPRC1, BYSL, TWNK, RPF2, UTP14A, NOL6, DCAF4, BOP1, PUM3, PNO1, GPATCH4, PES1, YRDC, MFSD2A, POP1, ATAD3B, NOP14, ZNF598, PUS1, NSUN2, GNL3, PRCC, MRTO4, NOM1,
URB2, TFB2M, PTRH2, NIFK, NOB1, CRLF1, TAF5L, GRPEL1, EIF2B5, POU2F2, NAA50, PRR22, METTL1, OTUD4, GNL2, DOT1L, LYAR, FIZ1, SMG5, NOP58, RRP1, SLCO4A1, MAK16, PPAN, SRF,
ISG20L2, GTPBP4, E2F6, TSLIG3A, ZNF697, MTRR, TTC4, ALCAM, BRIX1, NPLOC4, CTPS1, POLR3D, GAR1, SLC25A33, SRSF2, ETF1, URB1, USP36, STK10, UTP25, FOSL1, RSL1D1, ZNF317, CDV3, CAPN15,
E2F4, TRMT10C, MTRF1L, PMM2, AEN, CNOT11, CLK2, EIF3B, MAFK, UBE2Q1, PPIF, RBM19, ATXN7L2, DDX21, USP12, CTU2, PINX1, DHX15, NAT10, TIMM9, NUP188, PDCD11, SERPINB8, LSG1, RPRD1B,
PABPC4, INO80, FBXO28, AGAP6, REXO1, SLC25A32, LRRC59, DHX34, HNRNPAB, POLR2D, ZNF473, IL6R, UBIAD1, AMPD3, DNTTIP2, BCL7B, RP11-486B10.4, FOXL2, TNIP2, WIZ, KANK1, UXS1, POLR3H, ZNF513, MRPS2,
HGS, TAF1D, EFHD2, ELOA, POLR1A, RIOX1, ZDHHC5, AMMECR1L, FASTKD2, DYNLT2, ATAD3A, ACSL5, MGAT2, ANKLE2, ARHGEF2, UTP23, ZBTB9, PBX4, DUS1L, YY1AP1, N4BP3, HMGXB3, PITPNB, DNAJC2, NLE1,
TRMT1, PURB, EMD, PFDN6, WDR5, ZNF324, WT1, TNFRSF1B, ARL8B, MAGEB2, ZNF335, CFAP157, TMED6, SNX9, EMP3, PHRF1, DESI1, YBX3, MAFG, DERL1, NOP56, MYBBP1A, ITGA5, PSMC1, RPS6KA3,
PUS3, ATF4, TAF4B, ZNF787, CDK4, WDR46, CPSF7, KCNN4, NOL10, CACTIN, BNIP1, DAZAP1, TJAP1, NUMB, HNRNPC, RCC2, ADRM1, HMGA1, LRP12, CHERP, KCNQ4, LLPH, WDR4, SMG9, UTP4,
EIF2S2, CCDC86, ZNF597, GRWD1, LONRF3, SRC, FAM107B, DDX56, GCLM, ZMPSTE24, SRFBP1, WTAP, CTU1, PIM3, WDR1, TPM3P9, MSTO1, FAM186B, RRP36, RRP9, MICALL1, NSMAF, SLC25A13, TMEM214, ALYREF,
ABCE1, VPS37C, EWSR1, ATP13A3, TRAF3, NOC4L, BAZ1A, PNP, NFKBIB, DDX31, NOP2, NBPF4, MAGOH, PUS7, SUPT6H, SPHK1, RP3-342P20.2, PROSER2, TYW3, DHX37, DUS3L, PPP2R5A, PCSK6, CCDC59, ATP1A1,
NFYC, CEP170B, RUNX1, CH507-9B2.1, EIF2S1, PLXNA1, GSPT1, SAMD4B, INSIG1, MLLT6, IRAK1, PSMG1, HSF1, DAP3, ERVK3-1, PRR32, PDSS1, TATDN2P2, C2orf76, CHRAC1, FIP1L1, OTX1, CHMP7, NOC3L, VAV1,
MOB3C, ADORA2A, IRAK2, NCOA5, LINS1, KCMF1, MED15, SLC52A2, PROZ, ATP2B1, MTERF3, MSC, AC010980.2, COA7, HIVEP3, VASP, ARHGDIA, EHD1, NAA15, ELOC, DDX55, RP3-468K18.6, TJP2, ZNF316, UBQLN4

Transcription factor: ZNF202 (zinc finger protein 202)
